# peptide modification

Organism: Sus scrofa
Source: Gene Ontology annotations
Aspect: biological process
Evidence codes: IBA biological aspect of ancestor; IEA electronic annotation

The covalent alteration of one or more amino acid residues within a peptide, resulting in a change in the properties of that peptide.

Genes annotated directly (4):
- GGT1 (gamma-glutamyltransferase 1): involved in, IBA
- LANCL1 (LanC like glutathione S-transferase 1): involved in, IEA
- LANCL2 (LanC like glutathione S-transferase 2): involved in, IEA
- LANCL3 (LanC like family member 3): involved in, IEA

Further genes annotated to more specific terms (1):
- PAM (peptidylglycine alpha-amidating monooxygenase)

Identifier: GO:0031179
Parent terms: is a peptide metabolic process
Child terms with annotated genes: peptide amidation (1)
